Compound: tegafur
Species: Homo sapiens
Database: DSigDB
Evidence: text mining of abstracts

Genes named with it (5):
- CEACAM3 (CEA cell adhesion molecule 3): PMID 20154497, 24759503, 22763827, 20414034, 20110784
- CYP2C8 (cytochrome P450 family 2 subfamily C member 8): PMID 20596643, 21521021, 21675835, 25002745, 25002745, 19921195
- DPYS (dihydropyrimidinase): PMID 20146975, 22998564, 23232805, 23191966, 23191966, 21968463
- RPN2 (ribophorin II): PMID 20567113, 24047774, 21996955, 20647698, 23898093, 25075046
- TYMS (thymidylate synthetase): PMID 22998564, 23232805, 20424000, 21174056, 23571497, 20811661
